Organism: Drosophila melanogaster
Source: Alliance of Genome Resources curated wild-type expression

Genes expressed here (2):
- Oamb (Octopamine receptor in mushroom bodies): (adult stage, in situ reporter) PMID:25728694; (adult stage, in situ reporter) PMID:28504254; 1 more
- ple (pale): (adult stage, in situ reporter) PMID:25535793; (adult stage, in situ reporter) PMID:30244885; 1 more

Structure: dopaminergic PAM neuron 6
A dopaminergic neuron of the PAM cluster that projects bilaterally to the middle layer of the beta' lobe slice 2 (Aso et al., 2014; Li et al., 2020). Dendritic terminals are found in the crepine, the superior medial protocerebrum and, to a lesser extent, the superior intermediate protocerebrum (Aso et al., 2014). There are around 15 neurons of this type per hemisphere (Aso et al., 2014; Li et al., 2020).
Identifier: FBbt:00111018
Synonyms: PAM-06; PAM-beta'2m; PAM06
Parent terms: is a adult dopaminergic PAM neuron
